Organism: Rattus norvegicus
Source: Gene Ontology annotations
Aspect: molecular function
Evidence codes: IBA biological aspect of ancestor; IEA electronic annotation

Genes annotated directly (2):
- Tsen34 (tRNA splicing endonuclease subunit 34): enables, IEA
- Tsen2 (tRNA splicing endonuclease subunit 2): enables, IEA; IBA

GO term: tRNA-intron lyase activity
Catalysis of the reaction: pretRNA = a 3'-half-tRNA molecule with a 5'-OH end + a 5'-half-tRNA molecule with a 2',3'-cyclic phosphate end + an intron with a 2',3'-cyclic phosphate and a 5'-hydroxyl terminus.
Identifier: GO:0000213
Synonyms: tRNA-intron endonuclease activity; tRNA-intron endoribonuclease activity
Parent terms: is a RNA endonuclease activity; is a tRNA-specific ribonuclease activity; is a phosphorus-oxygen lyase activity
